Organism: Bos taurus
Source: Gene Ontology annotations
Aspect: biological process
Evidence codes: IEA electronic annotation

Genes annotated directly (1):
- ATF2 (activating transcription factor 2): involved in, IEA

GO term: NK T cell differentiation
The process in which a precursor cell type acquires the specialized features of a NK T cell.
Identifier: GO:0001865
Synonyms: natural killer T cell differentiation; natural T cell differentiation; NK T lymphocyte differentiation; NK T-cell differentiation; NK T-lymphocyte differentiation; NKT cell differentiation
Parent terms: is a alpha-beta T cell differentiation
